Organism: Drosophila melanogaster
Source: Gene Ontology annotations
Aspect: molecular function
Evidence codes: IBA biological aspect of ancestor; ISS sequence or structural similarity

Genes annotated directly (2):
- PMP34 (Peroxisomal Membrane Protein 34): enables, IBA
- CG7943 (uncharacterized protein): enables, ISS; IBA

GO term: NAD transmembrane transporter activity
Enables the transfer of NAD from one side of a membrane to the other.
Identifier: GO:0051724
Synonyms: NAD (oxidized) transporter activity; NAD (reduced) transporter activity; NAD+ transporter activity; NADH transporter activity; nicotinamide adenine dinucleotide transmembrane transporter activity; oxidized NAD transporter activity
Parent terms: is a adenine nucleotide transmembrane transporter activity
